Relations of Homo sapiens BMPR1B in curated interaction databases, through Pathway Commons

BMPR1B interacts with AMHR2 (HPRD) [PMID 11420127]; APP (BioGRID) [PMID 21832049]; ARHGEF6 (BIND/HPRD) [PMID 15761153]; ARL13B (BIND) [PMID 15761153]; ATG16L1 (BIND) [PMID 15761153]; BAMBI (BioGRID) [PMID 19758997]; BCR (BIND) [PMID 15761153]; BMP15 (HPRD) [PMID 12419820]; BMP2 (IntAct/BioGRID/HPRD) [PMID 7811286, 10712517, 18070108, 19229295]; BMP4 (BIND/BioGRID/HPRD) [PMID 8006002, 11282024, 15775969]; BMP6 (BioGRID/HPRD) [PMID 10504300, 18070108]; BMP7 (BioGRID/HPRD) [PMID 8006002, 8605097, 18070108]; BMPR1A (BioGRID/HPRD) [PMID 10712517]; BMPR2 (BIND/BioGRID/HPRD) [PMID 7791754, 10712517, 15761153]; CDH16 (BIND) [PMID 15761153]; CDK14 (BIND/HPRD) [PMID 15761153]; CDK4 (BIND/HPRD) [PMID 15761153]; CHN1 (BIND/HPRD) [PMID 15761153]; DCAF12 (BIND/HPRD) [PMID 15761153]; DCAF6 (BIND/HPRD) [PMID 15761153]; DCAF7 (BIND/BioGRID/HPRD) [PMID 15761153]; DUSP12 (HPRD) [PMID 15761153]; EVA1C (IntAct/BioGRID) [PMID 26186194, 28514442, 33961781]; FANCL (BIND/HPRD) [PMID 15761153]; FBXO24 (BIND) [PMID 15761153].
BMPR1B interacts with FBXO3 (BIND) [PMID 15761153]; FBXO44 (BIND) [PMID 15761153]; FBXW5 (BIND) [PMID 15761153]; FKBP1A (BIND) [PMID 15761153]; FKBP1B (BIND) [PMID 15761153]; GDF5 (IntAct/BioGRID/HPRD) [PMID 9525338, 11282024, 16127465, 19229295]; GDF6 (BioGRID/HPRD) [PMID 9525338]; GDF9 (HPRD) [PMID 12135884]; HMGCS1 (BioGRID) [PMID 19953087]; HNRNPL (BioGRID) [PMID 28611215]; IGSF1 (BioGRID) [PMID 11266516]; ILKAP (BIND) [PMID 15761153]; IRF7 (BIND) [PMID 15761153]; IVD (BIND) [PMID 15761153]; KLHL1 (BIND/HPRD) [PMID 15761153]; LZTR1 (BIND/HPRD) [PMID 15761153]; MAP2K3 (BIND) [PMID 15761153]; MKNK2 (BIND) [PMID 15761153]; MKRN2 (BioGRID) [PMID 32460013]; NAA20 (BIND/BioGRID) [PMID 15761153]; NKIRAS1 (BIND/HPRD) [PMID 15761153]; OTUB1 (BioGRID) [PMID 25872870]; OXSR1 (BIND/HPRD) [PMID 15761153]; PAK1 (BIND/HPRD) [PMID 15761153]; PEG10 (BioGRID) [PMID 15611116].
BMPR1B interacts with PLEKHB1 (BIND/HPRD) [PMID 15761153]; POMK (BIND/HPRD) [PMID 15761153]; PPP2CA (BIND/HPRD) [PMID 15761153]; PPP3CC (BIND/HPRD) [PMID 15761153]; RAB25 (BIND/HPRD) [PMID 15761153]; RAB38 (BIND/HPRD) [PMID 15761153]; RAB6B (BIND/HPRD) [PMID 15761153]; RALGPS2 (BIND) [PMID 15761153]; RAN (BIND/HPRD) [PMID 15761153]; RAP2A (BIND/HPRD) [PMID 15761153]; RASD2 (BIND/HPRD) [PMID 15761153]; RASL12 (BIND/HPRD) [PMID 15761153]; RGMB (BioGRID) [PMID 15671031]; RHEBL1 (BIND/HPRD) [PMID 15761153]; RHOBTB1 (BIND) [PMID 15761153]; RHOD (BIND/HPRD) [PMID 15761153]; RHOJ (BIND/HPRD) [PMID 15761153]; RPL3 (BIND) [PMID 15761153]; RPS27A (BIND/BioGRID/HPRD) [PMID 15761153]; RRAS2 (BIND/BioGRID/HPRD) [PMID 15761153]; SASH3 (BIND/HPRD) [PMID 15761153]; SH3KBP1 (BIND/HPRD) [PMID 15761153]; SMAD6 (BIND/BioGRID/HPRD) [PMID 9436979, 11483516, 15761153]; SMAD7 (BIND/HPRD) [PMID 15761153]; SMURF1 (BioGRID) [PMID 12857866].
BMPR1B interacts with SNX6 (BioGRID/HPRD) [PMID 11279102]; SOCS6 (BIND/HPRD) [PMID 15761153]; SQSTM1 (BIND/HPRD) [PMID 15761153]; SRGAP1 (BIND/HPRD) [PMID 15761153]; STAMBP (HPRD) [PMID 11483516]; STK35 (BIND/HPRD) [PMID 15761153]; STUB1 (BIND/HPRD) [PMID 15761153]; TGFBR1 (BIND/HPRD) [PMID 11420127, 15761153]; TMOD1 (BIND) [PMID 15761153]; TNNT1 (BIND/HPRD) [PMID 15761153]; TPRA1 (IntAct/BioGRID) [PMID 28514442, 33961781]; TRAF6 (BioGRID/HPRD) [PMID 18758450]; TSC22D1 (BioGRID) [PMID 21791611]; TTC17 (BIND/HPRD) [PMID 15761153]; TTC27 (BIND/HPRD) [PMID 15761153]; UBA52 (BIND/BioGRID/HPRD) [PMID 15761153]; UBB (BioGRID/HPRD) [PMID 15761153]; UBC (BioGRID/HPRD) [PMID 15761153]; UBE2Z (BIND/HPRD) [PMID 15761153]; UBXN1 (BIND) [PMID 15761153]; UHMK1 (BIND) [PMID 15761153]; USP15 (BioGRID) [PMID 24850914]; USP45 (BIND/HPRD) [PMID 15761153]; VAMP1 (BIND) [PMID 15761153]; VEPH1 (BIND/HPRD) [PMID 15761153].
BMPR1B interacts with XIAP (BioGRID) [PMID 19782107].